# BRIVANIB

Organism: Homo sapiens
Source: Probes & Drugs

Targets (42):
- FGFR2 (fibroblast growth factor receptor 2): biochemical pActivity 6.96
- SRC (SRC proto-oncogene, non-receptor tyrosine kinase): biochemical pActivity 5.8
- MINK1 (misshapen like kinase 1): biochemical pActivity 6.51
- MAP4K5 (mitogen-activated protein kinase kinase kinase kinase 5): biochemical pActivity 5.85
- EPHB6 (EPH receptor B6): biochemical pActivity 5.85
- STK10 (serine/threonine kinase 10): biochemical pActivity 5.82
- CLPP1: biochemical pActivity 4.89
- PDGFRB (platelet derived growth factor receptor beta): biochemical pActivity 6.45
- CYP3A4 (cytochrome P450 family 3 subfamily A member 4): biochemical pActivity 4.75
- BLK (BLK proto-oncogene, Src family tyrosine kinase): biochemical pActivity 5.7
- FGFR3 (fibroblast growth factor receptor 3): biochemical pActivity 6.81
- RET (ret proto-oncogene): biochemical pActivity 6.41
- FLT1 (fms related receptor tyrosine kinase 1): inhibitor; biochemical pActivity 6.42
- TNIK (TRAF2 and NCK interacting kinase): biochemical pActivity 6.8
- ABL2 (ABL proto-oncogene 2, non-receptor tyrosine kinase): biochemical pActivity 5.75
- RIPK2 (receptor interacting serine/threonine kinase 2): biochemical pActivity 5.54
- ABL1 (ABL proto-oncogene 1, non-receptor tyrosine kinase): biochemical pActivity 5.94
- DDR1 (discoidin domain receptor tyrosine kinase 1): biochemical pActivity 6.4
- EPHA6 (EPH receptor A6): biochemical pActivity 6.72
- FGFR4 (fibroblast growth factor receptor 4): biochemical pActivity 6.22
- STK33 (serine/threonine kinase 33): biochemical pActivity 5.5
- CSF1R (colony stimulating factor 1 receptor): biochemical pActivity 5.72
- MAP2K5 (mitogen-activated protein kinase kinase 5): biochemical pActivity 5.51
- LCK (LCK proto-oncogene, Src family tyrosine kinase): biochemical pActivity 5.96
- EPHA7 (EPH receptor A7): biochemical pActivity 5.77
- STK32B (serine/threonine kinase 32B): biochemical pActivity 5.41
- CLPP2: biochemical pActivity 4.89
- PDGFRA (platelet derived growth factor receptor alpha): biochemical pActivity 7.96
- KDR (kinase insert domain receptor): inhibitor, modulator; biochemical pActivity 7.6; cellular pActivity 6.98
- TIE1 (tyrosine kinase with immunoglobulin like and EGF like domains 1): biochemical pActivity 5.96
- TEK (TEK receptor tyrosine kinase): biochemical pActivity 6.36
- STRADA (STE20 related adaptor alpha): biochemical pActivity 5.94
- KCNH2 (potassium voltage-gated channel subfamily H member 2): biochemical pActivity 4.75
- KIT (KIT proto-oncogene, receptor tyrosine kinase): biochemical pActivity 7.45
- EGFR (epidermal growth factor receptor): biochemical pActivity 5.4
- MAP4K4 (mitogen-activated protein kinase kinase kinase kinase 4): biochemical pActivity 5.44
- MAP3K19 (mitogen-activated protein kinase kinase kinase 19): biochemical pActivity 6.3
- STK35 (serine/threonine kinase 35): biochemical pActivity 7.58
- SLK (STE20 like kinase): biochemical pActivity 6.16
- FGFR1 (fibroblast growth factor receptor 1): inhibitor; biochemical pActivity 7.56
- FLT4 (fms related receptor tyrosine kinase 4): biochemical pActivity 7.25
- HCK (HCK proto-oncogene, Src family tyrosine kinase): biochemical pActivity 5.57
